LINC02479
Homo sapiens, Enrichr library lncHUB lncRNA Co-Expression

Set type: genes whose expression correlates most with the named gene across public RNA-seq samples
Resource: https://amp.pharm.mssm.edu/lnchub/

Genes (100):
GOLGA8F, USP17L20, DEFB116, USP17L11, C20orf173, OR1D5, OR10J5, OR52B2, USP17L23, OR4K2, OR5AP2, OR2B3, PSMB3, OR5BS1, OR5AC2, OR4X1, USP17L21, SLC36A3, IFNA4, USP17L12, OR1N2, OR2F2, OR13C8, CYLC2, NFILZ,
OR1S1, OR6C75, PADI6, OR1A1, OR1A2, TMEM225, SPATA31D4, GLT6D1, OR4D9, CCT8L2, USP17L30, USP17L29, OR2T1, OR14J1, OR6S1, USP17L25, CIMAP1A, KRTAP23-1, IQCF2, OR12D3, SLC35G4, OR10C1, OR9Q1, ZCCHC13, SLC19A4P,
USP17L24, LITAFD, OR8B12, OR8U3, OR10G3, KRTAP27-1, OR10K1, OR5AR1, OR8H2, USP17L5, TAAR5, BECN2, OR5A2, USP17L22, TAS2R16, OR5W2, SPATA3, OR6K6, OR4K13, OR51V1, OR6Q1, USP17L19, SLC35G3, GSTT4, USP17L26,
USP17L27, USP17L17, OR52A1, OR4C16, MRGPRG, OR4K5, OR4K14, FAM221B, CATSPER4, USP17L13, KRTAP1-4, CBLL2, ZIM3, GOLGA6C, OR1S2, PROP1, OR10AG1, USP17L18, DAOA, PRAMEF18, OR6C65, OR4C5, OR10K2, OR4C12, USP17L28
